MP_ABSENT_OVARY
Mus musculus, MSigDB 2026.2.Mm, Mammalian Phenotype Ontology

absence of the female reproductive gland containing the germ cells

Exact source: MP:0003578

Members (13):
Cpeb1, Pbx3, Nr5a1, Lhx9, Tet1, Kiss1r, Nhlh2, Lhx1, Osr1, Trp63, Emx2, Mad2l2, Wt1
